Organism: Homo sapiens
Source: Gene Ontology annotations
Aspect: biological process
Evidence codes: IBA biological aspect of ancestor; IDA direct assay; IEA electronic annotation; ISS sequence or structural similarity

Genes annotated directly (2):
- DCLRE1B (DNA cross-link repair 1B): involved in, ISS; IEA
- TERF2 (telomeric repeat binding factor 2): involved in, IDA PMID:10338214; IBA; IEA

GO term: telomeric loop formation
The process in which linear telomeric DNA is remodeled into duplex loops, by the invasion of a 3' single-stranded overhang into the duplex region.
Identifier: GO:0031627
Synonyms: T loop biosynthesis; T loop formation; t-loop biosynthesis; t-loop formation
Parent terms: is a telomere maintenance
